# L-glutamate catabolic process

Organism: Sus scrofa
Source: Gene Ontology annotations
Aspect: biological process
Evidence codes: IBA biological aspect of ancestor; IEA electronic annotation

The chemical reactions and pathways resulting in the breakdown of L-glutamate.

Genes annotated directly (1):
- GLUD1 (glutamate dehydrogenase 1): involved in, IBA

Genes annotated directly: involved in, IEA (4):
PYCR2, RIMKLA, ALDH18A1, RIMKLB

Identifier: GO:0006538
Synonyms: glutamate breakdown; glutamate catabolism; glutamate degradation; glutamic acid catabolic process; glutamic acid catabolism
Parent terms: is a glutamate metabolic process; is a amino acid catabolic process; is a dicarboxylic acid catabolic process; is a proteinogenic amino acid catabolic process
